Organism: Homo sapiens
Source: Harmonizome
Protein domains predicted for gene products based on sequence similarity to known domain signatures

CLTC, CLTCL1 (Clathrin, heavy chain, propeller repeat)
FTO (Alpha-ketoglutarate-dependent dioxygenase FTO, catalytic domain)
IL11 (Interleukin-11)
AMY1A, AMY2A, AMY2B, SLC3A1 (Glycosyl hydrolase, family 13, subfamily, catalytic domain)
MSL1 (Protein male-specific lethal-1)
AARS1, AARS2, PTGES3L-AARSD1 (Alanyl-tRNA synthetase, class IIc, core domain)
PCK1, PCK2 (Phosphoenolpyruvate carboxykinase, N-terminal)
CTNNA1, CTNNA2, VCL (Vinculin, conserved site)
STAT6 (STAT6, C-terminal)
FLT4 (Vascular endothelial growth factor receptor 3 (VEGFR3))
DKC1, TRUB1, TRUB2 (Pseudouridine synthase II)
GALT (Galactose-1-phosphate uridyl transferase, C-terminal)
SPTSSA, SPTSSB (Small subunit of serine palmitoyltransferase-like)
COMP (Cartilage oligomeric matrix protein)
TGFBRAP1, VPS39 (Vacuolar sorting protein 39/Transforming growth factor beta receptor-associated domain 2)
PUM3, NOP9, PUM1, PUM2 (Pumilio RNA-binding repeat)
HGS (Ubiquitin binding protein, Hrs/VPS27)
ERCC5, EXO1, FEN1, GEN1 (5'-3' exonuclease, C-terminal domain)
HLCS, LIPT1, LIPT2 (Biotin/lipoate A/B protein ligase)
LOC101060521 (DNA-directed RNA polymerase III subunit Rpc5)
RPL37, RPL37A (Ribosomal protein L37ae/L37e)
TECPR2 (Tectonin beta-propeller repeat-containing protein 2)
KCNC4 (Potassium channel, voltage dependent, Kv3.4)
VWCE (von Willebrand factor C and EGF domain-containing protein)
TCAP (Titin-like domain)
RAB3GAP1 (Rab3 GTPase-activating protein catalytic subunit)
SPATA19 (Spermatogenesis-associated protein 19, mitochondrial)
YTHDC1, YTHDC2, YTHDF1, YTHDF2, YTHDF3 (YTH domain)
DYNC1LI1, DYNC1LI2 (Dynein 1 light intermediate chain)
FEZ1, FEZ2 (Fasciculation and elongation protein zeta, FEZ)

Collection: InterPro Predicted Protein Domain Annotations
